GO term: diacylglycerol metabolic process
Species: Macaca mulatta
Database: Gene Ontology annotations
Description: The chemical reactions and pathways involving diacylglycerol, a glyceride in which any two of the R groups (positions not specified) are acyl groups while the remaining R group can be either H or an alkyl group.
Identifier: GO:0046339
Synonyms: diacylglycerol metabolism; diglyceride metabolism
Parent terms: is a acylglycerol metabolic process
Child terms with annotated genes: diacylglycerol biosynthetic process (5); diacylglycerol catabolic process (5)
Aspect: biological process
Evidence codes: IBA biological aspect of ancestor; IEA electronic annotation

Genes annotated directly (8):
- DGAT1 (diacylglycerol O-acyltransferase 1): involved in, IEA
- DGAT2 (diacylglycerol O-acyltransferase 2): involved in, IBA; IEA
- DGKB (diacylglycerol kinase beta): involved in, IBA
- DGKE (diacylglycerol kinase epsilon): involved in, IEA
- DGKG (diacylglycerol kinase gamma): involved in, IBA; IEA
- DGKI (diacylglycerol kinase iota): involved in, IBA
- DGKK (diacylglycerol kinase kappa): involved in, IBA; IEA
- DGKQ (diacylglycerol kinase theta): involved in, IEA

Genes annotated directly: involved in, IEA; IBA (4):
DGKA, DGKD, DGKH, DGKZ

Further genes annotated to more specific terms (8):
AADAC, APOA2, DAGLA, DAGLB, MOGAT1, MOGAT2, PLA2G15, PLCE1
